microRNA set: sebaceous gland cell differentiation (GO:0001949)
Species: Homo sapiens
Database: miEAA, GO Annotations indirect mature

microRNAs (206):
hsa-miR-338-3p, hsa-miR-3175, hsa-miR-3180-5p, hsa-miR-367-3p, hsa-miR-1295b-5p, hsa-miR-4772-3p, hsa-miR-1253, hsa-miR-548g-5p, hsa-miR-4698, hsa-miR-4273, hsa-miR-519c-3p, hsa-miR-5698, hsa-miR-6746-5p, hsa-miR-891a-3p, hsa-miR-6831-5p, hsa-miR-1-3p, hsa-miR-4716-3p, hsa-miR-5701, hsa-miR-548x-5p, hsa-miR-199b-5p, hsa-miR-765, hsa-miR-4739, hsa-miR-4434, hsa-miR-5589-3p, hsa-miR-4530,
hsa-miR-140-5p, hsa-miR-196a-5p, hsa-miR-3074-5p, hsa-miR-944, hsa-miR-373-3p, hsa-miR-4638-5p, hsa-miR-1229-3p, hsa-miR-4531, hsa-miR-6883-5p, hsa-miR-6791-3p, hsa-miR-1307-3p, hsa-miR-6731-5p, hsa-miR-6840-3p, hsa-miR-520d-3p, hsa-miR-4306, hsa-miR-331-5p, hsa-miR-2115-3p, hsa-miR-6761-5p, hsa-miR-3150b-3p, hsa-miR-6757-3p, hsa-miR-5001-3p, hsa-miR-744-3p, hsa-miR-520c-3p, hsa-miR-135a-5p, hsa-miR-2054,
hsa-miR-6129, hsa-miR-7-5p, hsa-miR-6891-5p, hsa-miR-372-3p, hsa-miR-425-3p, hsa-miR-891a-5p, hsa-miR-4284, hsa-miR-889-5p, hsa-miR-3173-3p, hsa-miR-568, hsa-miR-4756-5p, hsa-miR-375-3p, hsa-miR-1304-3p, hsa-miR-429, hsa-miR-564, hsa-miR-154-5p, hsa-miR-7703, hsa-miR-6873-5p, hsa-miR-6720-5p, hsa-miR-7850-5p, hsa-miR-4772-5p, hsa-miR-302b-5p, hsa-miR-25-3p, hsa-miR-520a-3p, hsa-miR-7152-5p,
hsa-miR-891b, hsa-miR-520e-3p, hsa-miR-185-5p, hsa-miR-20b-5p, hsa-miR-3609, hsa-miR-98-5p, hsa-miR-8485, hsa-miR-4516, hsa-miR-32-5p, hsa-miR-6130, hsa-miR-4802-3p, hsa-miR-183-5p, hsa-miR-200c-3p, hsa-miR-383-3p, hsa-miR-1249-5p, hsa-miR-302d-5p, hsa-miR-7977, hsa-miR-20a-5p, hsa-miR-6784-3p, hsa-miR-526b-3p, hsa-miR-92b-3p, hsa-miR-1912-3p, hsa-miR-196b-5p, hsa-miR-4699-5p, hsa-let-7b-5p,
hsa-miR-93-5p, hsa-miR-1321, hsa-miR-149-3p, hsa-miR-4684-3p, hsa-miR-4728-5p, hsa-miR-4520-3p, hsa-miR-548f-5p, hsa-miR-6778-3p, hsa-miR-106a-5p, hsa-miR-200a-3p, hsa-miR-106a-3p, hsa-miR-6856-5p, hsa-miR-892b, hsa-miR-128-3p, hsa-miR-603, hsa-miR-6509-5p, hsa-miR-1825, hsa-miR-3620-3p, hsa-miR-6797-3p, hsa-miR-526b-5p, hsa-miR-4720-3p, hsa-miR-6770-5p, hsa-miR-302b-3p, hsa-miR-6512-3p, hsa-miR-181b-5p,
hsa-miR-135b-5p, hsa-miR-17-5p, hsa-miR-6511a-3p, hsa-miR-1915-3p, hsa-miR-6076, hsa-miR-664a-5p, hsa-miR-5693, hsa-miR-203a-3p, hsa-miR-6771-5p, hsa-miR-4323, hsa-miR-6836-3p, hsa-miR-1200, hsa-miR-3189-5p, hsa-miR-4794, hsa-miR-6862-3p, hsa-miR-378a-5p, hsa-miR-6870-5p, hsa-miR-141-3p, hsa-miR-6127, hsa-miR-4726-3p, hsa-miR-4520-2-3p, hsa-miR-6741-3p, hsa-miR-519b-3p, hsa-miR-6794-5p, hsa-miR-6865-3p,
hsa-miR-4800-3p, hsa-miR-4324, hsa-miR-7111-5p, hsa-miR-519d-3p, hsa-miR-8085, hsa-miR-548ax, hsa-miR-199a-5p, hsa-miR-4510, hsa-miR-6077, hsa-miR-200b-3p, hsa-miR-6849-3p, hsa-miR-3927-3p, hsa-miR-520b-3p, hsa-miR-6785-5p, hsa-miR-181a-5p, hsa-miR-6890-3p, hsa-miR-4796-3p, hsa-miR-548ao-5p, hsa-miR-6797-5p, hsa-miR-124-3p, hsa-miR-548aj-5p, hsa-miR-6764-5p, hsa-miR-519a-3p, hsa-miR-302e, hsa-miR-6739-3p,
hsa-miR-6758-5p, hsa-miR-6829-3p, hsa-miR-302a-3p, hsa-miR-24-3p, hsa-miR-4644, hsa-miR-548aw, hsa-miR-942-3p, hsa-miR-4784, hsa-miR-6511b-3p, hsa-miR-5703, hsa-miR-4293, hsa-miR-6760-5p, hsa-miR-1468-3p, hsa-miR-106b-5p, hsa-miR-548ah-5p, hsa-miR-3185, hsa-miR-181c-5p, hsa-miR-302c-3p, hsa-miR-4723-5p, hsa-miR-363-3p, hsa-miR-4325, hsa-miR-302d-3p, hsa-miR-7156-5p, hsa-miR-1183, hsa-miR-8063,
hsa-miR-383-5p, hsa-miR-943, hsa-miR-544b, hsa-miR-92a-3p, hsa-miR-4529-3p, hsa-miR-6133
